Organism: Gallus gallus
Source: Gene Ontology annotations
Aspect: molecular function
Evidence codes: IBA biological aspect of ancestor; IEA electronic annotation

Genes annotated directly (1):
- COQ7 (coenzyme Q7, hydroxylase): enables, IBA; IEA

GO term: 3-demethoxyubiquinone 3-hydroxylase (NADH) activity
Catalysis of the reaction: a 5-methoxy-2-methyl-3-(all-trans-polyprenyl)benzoquinone + NADH + O2 = a 3-demethylubiquinone + NAD+ + H2O.
Identifier: GO:0160224
Synonyms: 5-methoxy-2-methyl-3-(all-trans-polyprenyl)benzoquinone,NADH:oxygen oxidoreductase (5-hydroxylating) activity
Parent terms: is a oxidoreductase activity, acting on paired donors, with incorporation or reduction of molecular oxygen, NAD(P)H as one donor, and incorporation of one atom of oxygen
